Set: PMC7062075 F4
Species: Homo sapiens
Database: Enrichr library PFOCR Pathways 2023
Study: PMC7062075
Set type: genes read from a pathway figure of a published paper
Resource: https://pfocr.wikipathways.org/

Genes (10):
- CDK7 (cyclin dependent kinase 7)
- SMAD4 (SMAD family member 4)
- BUB3 (BUB3 mitotic checkpoint protein)
- CDK2 (cyclin dependent kinase 2)
- E2F4 (E2F transcription factor 4)
- F12 (coagulation factor XII)
- SKP2 (S-phase kinase associated protein 2)
- PCNA (proliferating cell nuclear antigen)
- BUB1 (BUB1 mitotic checkpoint serine/threonine kinase)
- RAD21 (RAD21 cohesin complex component)
